# positive regulation of phospholipid translocation

Organism: Saccharomyces cerevisiae S288C
Source: Gene Ontology annotations
Aspect: biological process
Evidence codes: IGI genetic interaction

Any process that increases the frequency, rate or extent of the translocation, or flipping, of phospholipid molecules from one monolayer of a membrane bilayer to the opposite monolayer.

Genes annotated directly (1):
- FPK1 (serine/threonine protein kinase FPK1): involved in, IGI with KIN82 PMID:18199685; IGI with DNF1 PMID:18199685; IGI with LEM3 PMID:18199685

Identifier: GO:0061092
Parent terms: is a positive regulation of cellular component organization; is a regulation of phospholipid translocation; is a positive regulation of phospholipid transport
Regulates: positively regulates phospholipid translocation
